Organism: Drosophila melanogaster
Source: Gene Ontology annotations
Aspect: molecular function
Evidence codes: IEA electronic annotation; IKR key residues; IMP mutant phenotype; ISS sequence or structural similarity

Genes annotated directly (3):
- Hex-A: enables, IMP PMID:26378219; IEA
- Hex-C: enables, IMP PMID:26378219; IEA
- Hex-t2: enables, IEA; ISS

Shown not to apply (1):
- Hex-t1: enables, IKR PMID:11063694; IKR PMID:39975507

GO term: hexokinase activity
Catalysis of the reaction: ATP + D-hexose = ADP + D-hexose 6-phosphate.
Identifier: GO:0004396
Parent terms: is a phosphotransferase activity, alcohol group as acceptor; is a carbohydrate kinase activity
Child terms with annotated genes: glucokinase activity (3); fructokinase activity (3); mannokinase activity (3)
